paraxial mesoderm formation
Mus musculus, Gene Ontology annotations

The process that gives rise to the paraxial mesoderm. This process pertains to the initial formation of the structure from unspecified parts.

Identifier: GO:0048341
Parent terms: is a mesoderm formation; part of paraxial mesoderm morphogenesis
Child terms with annotated genes: paraxial mesodermal cell differentiation (2)
Aspect: biological process
Evidence codes: IGI genetic interaction; IMP mutant phenotype

Genes annotated directly (8):
- Wnt5a (WNT family member 5A): acts upstream of or within, IGI with Wnt11 PMID:25813538
- Foxc2 (forkhead box C2): acts upstream of or within, IGI with Foxc1 PMID:11562355
- Foxc1 (forkhead box C1): acts upstream of or within, IGI with Foxc2 PMID:11562355 | involved in, IMP PMID:15196959
- Lef1 (lymphoid enhancer binding factor 1): acts upstream of or within, IGI with Hnf1a PMID:10090727
- Hnf1a (HNF1 homeobox A): acts upstream of or within, IGI with Lef1 PMID:10090727
- Exoc4 (exocyst complex component 4): acts upstream of or within, IMP (occurs in embryo) PMID:9441674
- Wnt11 (WNT family member 11): acts upstream of or within, IGI with Wnt5a PMID:25813538
- Htt (huntingtin): acts upstream of or within, IMP (results in formation of head paraxial mesenchyme) PMID:16109169

Further genes annotated to more specific terms (1):
Wnt3a
